GO term: COPI coating of Golgi vesicle
Species: Canis lupus familiaris
Database: Gene Ontology annotations
Description: The addition of COPI proteins and adaptor proteins to Golgi membranes during the formation of transport vesicles, forming a vesicle coat.
Identifier: GO:0048205
Synonyms: COPI coating of Golgi-derived vesicle
Parent terms: is a Golgi transport vesicle coating; part of COPI-coated vesicle budding
Aspect: biological process
Evidence codes: IBA biological aspect of ancestor; IEA electronic annotation

Genes annotated directly (5):
- ARFGAP2 (ADP ribosylation factor GTPase activating protein 2): involved in, IBA; IEA
- ARFGAP3 (ADP ribosylation factor GTPase activating protein 3): involved in, IBA; IEA
- GBF1 (golgi brefeldin A resistant guanine nucleotide exchange factor 1): involved in, IEA
- LOC474642 (transmembrane emp24 domain-containing protein 9-like): involved in, IBA
- TMED9 (transmembrane p24 trafficking protein 9): involved in, IBA
